RETSAT (Homo sapiens): relations recorded in curated interaction databases

RETSAT interacts with ACOT7 (BioGRID) [PMID 35008187]; ADIPOR2 (BioGRID) [PMID 35993436]; AMHR2 (BioGRID) [PMID 33961781]; APP (BioGRID) [PMID 21832049]; C3orf52 (BioGRID) [PMID 33961781]; CA9 (BioGRID) [PMID 28692057]; CCDC47 (BioGRID) [PMID 35271311]; CCNF (BioGRID) [PMID 36114006]; CD6 (BioGRID) [PMID 33961781]; CDHR5 (IntAct/BioGRID) [PMID 28514442, 33961781]; CFTR (IntAct) [PMID 36012204]; CHRNA1 (BioGRID) [PMID 33961781]; CHRND (BioGRID) [PMID 33961781]; CHUK (BioGRID) [PMID 36736316]; CLRN2 (BioGRID) [PMID 33961781]; CXCR4 (BioGRID) [PMID 33961781]; CYP26B1 (BioGRID) [PMID 33961781]; EFNB2 (BioGRID) [PMID 26186194]; EVA1B (BioGRID) [PMID 33961781]; EVA1C (IntAct/BioGRID) [PMID 26186194, 28514442, 33961781]; FAM20C (BioGRID) [PMID 32149426]; FAS (BioGRID) [PMID 34917906]; FFAR1 (BioGRID) [PMID 33961781]; GDPD5 (IntAct/BioGRID) [PMID 28514442, 33961781]; GPR182 (BioGRID) [PMID 33961781].
RETSAT interacts with HCST (BioGRID) [PMID 33961781]; HLA-DMB (BioGRID) [PMID 33961781]; HSCB (IntAct/BioGRID) [PMID 28380382]; HSPA1L (BioGRID) [PMID 33961781]; HSPA2 (BioGRID) [PMID 33961781]; HSPA8 (BioGRID) [PMID 33961781]; ICOSLG (BioGRID) [PMID 33961781]; IKBKB (BioGRID) [PMID 36736316]; IL17RA (BioGRID) [PMID 33961781]; IL17RB (IntAct/BioGRID) [PMID 28514442, 33961781]; IL22RA1 (BioGRID) [PMID 33961781]; IL9R (IntAct/BioGRID) [PMID 26186194, 28514442, 33961781]; IQCF1 (BioGRID) [PMID 26186194]; KCNA2 (BioGRID) [PMID 33961781]; KCNK16 (BioGRID) [PMID 26186194, 33961781]; KCNS3 (IntAct/BioGRID) [PMID 28514442, 33961781]; LAMP1 (BioGRID) [PMID 35271311]; LGR4 (BioGRID) [PMID 33961781]; LMNA (BioGRID) [PMID 32344865]; LRRTM1 (IntAct/BioGRID) [PMID 28514442, 33961781]; MARCHF4 (BioGRID) [PMID 33961781]; MCOLN3 (BioGRID) [PMID 26186194]; MINDY2 (IntAct/BioGRID) [PMID 26186194, 28514442, 33961781]; MKNK1 (BioGRID) [PMID 36736316]; MLKL (BioGRID) [PMID 36736316].
RETSAT interacts with MLXIPL (BioGRID) [PMID 34461288]; MPL (BioGRID) [PMID 33961781]; NBR1 (BioGRID) [PMID 33545068]; NEK3 (BioGRID) [PMID 36736316]; NEK9 (BioGRID) [PMID 36736316]; NKAIN1 (BioGRID) [PMID 33961781]; NPC1 (BioGRID) [PMID 33144569]; OPTN (BioGRID) [PMID 33545068]; PCDHA3 (IntAct/BioGRID) [PMID 28514442, 33961781]; PCDHB16 (IntAct/BioGRID) [PMID 28514442, 33961781]; PCDHB3 (BioGRID) [PMID 33961781]; PCDHB7 (BioGRID) [PMID 33961781]; PCDHGA5 (IntAct/BioGRID) [PMID 28514442, 33961781]; PCDHGB2 (BioGRID) [PMID 33961781]; PCDHGB4 (IntAct/BioGRID) [PMID 28514442, 33961781]; PCDHGB5 (BioGRID) [PMID 33961781]; PCDHGC4 (BioGRID) [PMID 33961781]; PEX7 (BioGRID) [PMID 33961781]; PIGH (BioGRID) [PMID 33961781]; PLEKHA4 (BioGRID) [PMID 31091453]; PMEL (IntAct/BioGRID) [PMID 28514442, 33961781]; PTGER3 (BioGRID) [PMID 26186194]; PTH1R (BioGRID) [PMID 26186194]; PTPRN (BioGRID) [PMID 33961781]; RAB7A (BioGRID) [PMID 34432599].
RETSAT interacts with RXFP1 (BioGRID) [PMID 33961781]; SCAP (BioGRID) [PMID 33961781]; SCN3B (IntAct/BioGRID) [PMID 28514442, 33961781]; SLC31A1 (BioGRID) [PMID 33961781]; SPINT2 (IntAct/BioGRID) [PMID 26186194, 28514442, 33961781]; SRPRB (BioGRID) [PMID 33961781]; STK38 (BioGRID) [PMID 36736316]; TECTB (BioGRID) [PMID 33961781]; TGFA (BioGRID) [PMID 33961781]; TLCD3A (BioGRID) [PMID 33961781]; TMEM116 (BioGRID) [PMID 33961781]; TMEM268 (BioGRID) [PMID 33961781]; TMEM68 (BioGRID) [PMID 33961781]; TMEM9B (BioGRID) [PMID 33961781]; TMPRSS3 (IntAct/BioGRID) [PMID 28514442, 33961781]; TMT1A (BioGRID) [PMID 34079125]; TOLLIP (BioGRID) [PMID 33545068]; TPRA1 (IntAct/BioGRID) [PMID 28514442, 33961781]; TRAF3 (BioGRID) [PMID 34745083]; TREML2 (BioGRID) [PMID 26186194, 33961781]; TRIM67 (BioGRID) [PMID 36215168]; TSPAN15 (BioGRID) [PMID 33961781]; TSPAN17 (BioGRID) [PMID 26186194]; TTYH1 (BioGRID) [PMID 33961781]; WDR5 (BioGRID) [PMID 33022573].
RETSAT interacts with XKR6 (BioGRID) [PMID 33961781]; ZDHHC12 (BioGRID) [PMID 33961781]; ZRANB1 (BioGRID) [PMID 35944360].